Organism: Homo sapiens
Source: Harmonizome dataset WikiPathways Pathways 2024
Set type: pathway
Association: protein-pathway associations from curated pathways
Measurement: association by literature curation

Genes (246):
AKT1, AKT2, AKT3, ARAF, ARRB1, ARRB2, ATF2, ATF4, BDNF, BRAF, CACNA1A, CACNA1B, CACNA1C, CACNA1D, CACNA1E, CACNA1F, CACNA1G, CACNA1H, CACNA1I, CACNA1S, CACNA2D1, CACNA2D2, CACNA2D3, CACNA2D4, CACNB1,
CACNB2, CACNB3, CACNB4, CACNG1, CACNG2, CACNG3, CACNG4, CACNG5, CACNG6, CACNG7, CACNG8, CASP3, CD14, CDC25B, CDC42, CHUK, CRK, CRKL, DAXX, DDIT3, DUSP1, DUSP10, DUSP16, DUSP2, DUSP3,
DUSP4, DUSP6, DUSP7, DUSP8, DUSP9, ECSIT, EGF, EGFR, ELK1, ELK4, FAS, FASLG, FGF1, FGF10, FGF11, FGF12, FGF13, FGF14, FGF16, FGF17, FGF18, FGF19, FGF2, FGF20, FGF21,
FGF22, FGF23, FGF3, FGF4, FGF5, FGF6, FGF7, FGF8, FGF9, FGFR1, FGFR2, FGFR3, FGFR4, FLNA, FLNB, FLNC, FOS, GADD45A, GNA12, GNG12, GRB2, HRAS, HSPA1A, HSPA1B, HSPA1L,
HSPA2, HSPA6, HSPA8, HSPB1, IKBKB, IKBKG, IL1A, IL1B, IL1R1, IL1R2, JUN, JUND, KRAS, LAMTOR3, LRRK2, MAP2K1, MAP2K2, MAP2K3, MAP2K4, MAP2K5, MAP2K6, MAP2K7, MAP3K1, MAP3K11, MAP3K12,
MAP3K13, MAP3K14, MAP3K2, MAP3K20, MAP3K4, MAP3K5, MAP3K6, MAP3K7, MAP3K8, MAP4K1, MAP4K2, MAP4K3, MAP4K4, MAPK1, MAPK10, MAPK11, MAPK12, MAPK13, MAPK14, MAPK3, MAPK7, MAPK8, MAPK8IP1, MAPK8IP2, MAPK8IP3,
MAPK9, MAPKAPK2, MAPKAPK3, MAPKAPK5, MAPT, MAX, MEF2C, MKNK1, MKNK2, MRAS, MYC, NF1, NFATC1, NFATC3, NFKB1, NFKB2, NGF, NLK, NR4A1, NRAS, NTF3, NTF4, NTRK1, NTRK2, PAK1,
PAK2, PDGFA, PDGFB, PDGFRB, PLA2G4A, PLA2G4B, PLA2G4C, PLA2G4D, PLA2G4E, PLA2G4F, PPM1A, PPM1B, PPP3CA, PPP3CB, PPP3CC, PPP3R1, PPP3R2, PPP5C, PRKACA, PRKACB, PRKACG, PRKCA, PRKCD, PRKCG, PTPN5,
PTPN7, PTPRR, RAC1, RAC2, RAC3, RAF1, RAP1A, RAP1B, RAPGEF2, RASA1, RASA2, RASGRF1, RASGRF2, RASGRP1, RASGRP2, RASGRP3, RASGRP4, RELA, RELB, RPS6KA3, RPS6KA4, RPS6KA5, RRAS, RRAS2, SMIM40,
SOS1, SOS2, SRF, STK3, STK4, STMN1, TAB1, TAB2, TAOK1, TAOK2, TAOK3, TGFB1, TGFB2, TGFB3, TGFBR1, TGFBR2, TNF, TNFRSF1A, TP53, TRAF2, TRAF6

Gene list: MAPK signaling
Link: https://www.wikipathways.org/pathways/WP382.html
